GO term: nuclear pore
Species: Sus scrofa
Database: Gene Ontology annotations
Description: A protein complex providing a discrete opening in the nuclear envelope of a eukaryotic cell, where the inner and outer nuclear membranes are joined.
Identifier: GO:0005643
Synonyms: NPC; nuclear pore complex; nucleopore
Parent terms: is a nuclear protein-containing complex; part of nuclear envelope
Child terms with annotated genes: nuclear pore outer ring (8); nuclear pore inner ring (3); nuclear pore central transport channel (5); nuclear pore cytoplasmic filaments (3); nuclear pore nuclear basket (13); nuclear pore transmembrane ring (1); cytoplasmic side of nuclear pore (1)
Aspect: cellular component
Evidence codes: IBA biological aspect of ancestor; IEA electronic annotation

Genes annotated directly (3):
- AHCTF1 (AT-hook containing transcription factor 1): colocalizes with, IEA
- LOC102159943 (nucleoporin p58/p45): part of, IEA; IBA
- NUP93 (nucleoporin 93): part of, IEA; IBA

Genes annotated directly: part of, IEA (33):
- PCID2 (PCI domain containing 2)
- NUP205 (nucleoporin 205)
- NUP155 (nucleoporin 155)
- NXT1 (nuclear transport factor 2 like export factor 1)
- NUP188 (nucleoporin 188)
- CHMP2A (charged multivesicular body protein 2A)
- CHMP4A (charged multivesicular body protein 4A)
- CEP192 (centrosomal protein 192)
- NUP62 (nucleoporin 62)
- NUP98 (nucleoporin 98 and 96 precursor)
- AAAS (aladin WD repeat nucleoporin)
- GLE1 (GLE1 RNA export mediator)
- CHMP1A (charged multivesicular body protein 1A)
- CHMP6 (charged multivesicular body protein 6)
- NUP62CL (nucleoporin 62 C-terminal like)
- SNUPN (snurportin 1)
- NXF1 (nuclear RNA export factor 1)
- CHMP2B (charged multivesicular body protein 2B)
- NUP42 (nucleoporin 42)
- NUP37 (nucleoporin 37)
- NUP54 (nucleoporin 54)
- BICD2 (BICD cargo adaptor 2)
- CHMP5 (charged multivesicular body protein 5)
- PARP11 (poly(ADP-ribose) polymerase family member 11)
- NUP85 (nucleoporin 85)
- NUP107 (nucleoporin 107)
- NUP133 (nucleoporin 133)
- ENY2 (ENY2 transcription and export complex 2 subunit)
- MX2 (MX dynamin like GTPase 2)
- NDC1 (NDC1 transmembrane nucleoporin)
- MCM3AP (minichromosome maintenance complex component 3 associated protein)
- NUP35 (nucleoporin 35)
- SEC13 (SEC13 homolog, nuclear pore and COPII coat complex component)

Genes annotated directly: part of, IBA (14):
A0A8W4F7V8 A0A8W4FF30 A0A8W4FJ50 A0A8W4FRL2 F1SRM6 LOC110258677 NPAP1 NUP210 NUP210L POM121C RANBP1 RANBP17 RANBP3L XPO4

Genes annotated directly: part of, IBA; IEA (8):
NUP153, NUP160, NUP214, NUP50, NUP88, RAE1, RGPD4, TPR

Further genes annotated to more specific terms (7):
- NUTF2 (nuclear transport factor 2)
- ZC3HC1 (zinc finger C3HC-type containing 1)
- MAD2L1 (mitotic arrest deficient 2 like 1)
- CETN3 (centrin 3)
- MAD1L1 (mitotic arrest deficient 1 like 1)
- CETN2 (centrin 2)
- NXT2 (nuclear transport factor 2 like export factor 2)
